Organism: Rattus norvegicus
Source: Rat Genome Database disease ontology annotations
Evidence codes: ISO sequence orthology

Genes annotated directly (1):
- Abca5 (ATP binding cassette subfamily A member 5): ISO from CTD; ISO from OMIM; ISO from ClinVar PMID:25741868

Disease: Generalized Hypertrichosis Terminalis, with or without Gingival Hyperplasia
Identifier: DOID:9006967
Synonyms: chromosome 17q24.2-q24.3 deletion syndrome; CHROMOSOME 17q24.2-q24.3 DUPLICATION SYNDROME; Fibromatosis, Gingival, with Hypertrichosis; GINGIVAL FIBROMATOSIS-HYPERTRICHOSIS SYNDROME; HTC3; HYPERTRICHOSIS, CONGENITAL GENERALIZED, WITH OR WITHOUT GINGIVAL HYPERPLASIA
Parent terms: is a gingival fibromatosis; is a hypertrichosis; is a Chromosome Deletion
